Organism: Homo sapiens
Source: miEAA, miRWalk GO mature

microRNAs (33):
- hsa-let-7d-5p
- hsa-miR-1-3p
- hsa-miR-106b-5p
- hsa-miR-122-5p
- hsa-miR-1229-3p
- hsa-miR-124-3p
- hsa-miR-137-3p
- hsa-miR-148b-3p
- hsa-miR-155-5p
- hsa-miR-16-5p
- hsa-miR-192-5p
- hsa-miR-193b-3p
- hsa-miR-195-5p
- hsa-miR-196b-5p
- hsa-miR-199a-3p
- hsa-miR-199a-5p
- hsa-miR-19a-3p
- hsa-miR-19b-3p
- hsa-miR-21-5p
- hsa-miR-212-3p
- hsa-miR-26b-5p
- hsa-miR-30a-5p
- hsa-mir-31
- hsa-miR-31-5p
- hsa-miR-331-3p
- hsa-miR-335-5p
- hsa-miR-375-3p
- hsa-miR-378a-5p
- hsa-miR-425-3p
- hsa-miR-484
- hsa-miR-615-3p
- hsa-miR-802
- hsa-miR-92a-3p

microRNA set: GO0021549 cerebellum development
